mitochondrial S-adenosyl-L-methionine transmembrane transport
Rattus norvegicus, Gene Ontology annotations

The process in which S-adenosyl-L-methionine is transported across a mitochondrial membrane, into or out of the mitochondrion.

Identifier: GO:1990543
Parent terms: is a S-adenosyl-L-methionine transmembrane transport
Aspect: biological process
Evidence codes: IEA electronic annotation; ISO sequence orthology

Genes annotated directly (1):
- Slc25a26 (solute carrier family 25 member 26): involved in, IEA; ISO
